Set: PMC7844278-41598 2021 82221 MOESM3 ESM.xlsx-Pathways W Genes Up A549-Calu3-Unnamed 6
Species: Homo sapiens
Database: Enrichr library Rummagene signatures
Study: PMC7844278
Set type: gene sets mined from supplementary tables of open-access papers
Resource: https://rummagene.com/

Labelled up (434):
ABCG1, ABL2, ACTR3, ACVR2A, ADAM9, ADORA2A, AHCTF1, AHRR, AJUBA, AKAP12, AKAP9, AKT3, ALDH1A3, ALG13, ALOX5, AMIGO2, ANAPC10, ANGPTL4, ANXA3, APH1B, ARFGAP3, ARHGEF2, ARRDC4, ASAP2, ASNS,
ASS1, ATF1, ATF3, ATF4, ATG14, ATP2A3, ATXN2, AZI2, AZIN1, B3GNT5, BACH1, BBS12, BCAT1, BCL10, BCL2L1, BHLHE40, BHLHE41, BIRC2, BIRC8, BMAL2, BMF, BNIP2, BRAF, BTG1, C1R,
C1S, CACNG8, CARD11, CASP4, CASP5, CBLB, CCL17, CCL2, CCL5, CCNH, CD22, CD2AP, CD55, CD68, CDC42EP3, CDK6, CDK7, CDYL, CEBPG, CEP104, CEP120, CEP170, CEP63, CERT1, CFL2,
CFLAR, CHD2, CHST11, CLASP1, CLDN1, CLK1, CLMN, COL4A1, COL4A2, COX6B2, COXFA4L2, CREB1, CREB5, CSNK1G3, CSNK2A1, CSNK2A2, CSNK2A3, CTBP2, CUL4A, CYP1B1, CYP24A1, DAAM1, DARS1, DCP1B, DDIT4,
DGKE, DLG1, DLG4, DMTF1, DOCK5, DUSP5, DYNC1LI1, DYNC1LI2, DYRK1A, ECE1, EEA1, EEF2, EGFR, EIF2A, EIF4A2, EIF4B, ELK4, EPB41, EPHB2, EPRS1, EPS15, EREG, ERN1, ERRFI1, ETS1,
ETV6, EXT1, EZH1, F3, FA2H, FBXO32, FGD4, FGF2, FLNB, FLT3LG, FOSL1, FOXO1, FOXO3, FST, FUT1, GAB2, GAB4, GABARAPL1, GABARAPL2, GABARAPL3, GABBR1, GABPB1, GADD45A, GADD45B, GATA6,
GCA, GCC1, GFPT1, GID4, GJC1, GNAL, GNAQ, GPT2, GRB10, GSK3B, GTF2F2, GTF2H1, GTPBP2, H6PD, HERPUD1, HMGA1, HRH1, IFNAR2, IFNGR1, IFNGR2, IL10RB, IL11, IL13RA1, IL15, IL15RA,
IL17RD, IL18, IL1A, IL1RAP, IL23A, IL4R, IMPA1, INO80D, INSR, INTU, IRF5, ITCH, ITGA2, ITGA5, ITGAV, JAG1, JAK1, JMJD1C, JUN, KDM5A, KDM5B, KDM6B, KLF11, KLF6, KLF7,
KLF9, KRAS, LAMB3, LATS1, LEPR, LHFPL2, LPP, LRRFIP2, MACF1, MAML2, MAP1B, MAP1LC3B, MAP1LC3B2, MAP2, MAP3K13, MAP4K3, MAP4K5, MAPK6, MBTPS2, MCL1, MDM4, MET, MMADHC, MORC3, MRAS,
MT1X, MT2A, MTHFD1L, MTHFD2, MXD1, MYOF, NAP1L1, NAV3, NCF2, NCK1, NCOA1, NEDD4, NEK3, NFE2L2, NFKB1, NKX3-1, NOTCH2, NPC1, NR1D2, OCLN, OFD1, OGT, OSMR, OXTR, PABPC1,
PABPC3, PAK2, PAN2, PARP4, PARP8, PCK2, PDE10A, PDE9A, PDGFA, PEA15, PELI2, PHKA1, PHLDA1, PIK3CA, PIK3CD, PIK3IP1, PLA2G4C, PLAU, PLAUR, PLCG2, PLD1, PMAIP1, PNPLA8, POLK, POLR3D,
POLR3GL, PPP1R15A, PPP1R18, PPP2R2A, PPP2R3C, PPP3CC, PPP3R1, PRKCE, PRKCI, PRKG2, PRNP, PRTG, PSAT1, PTK2, PTK6, PTPN12, PTPN2, PTPRD, PTPRJ, PTX3, QKI, RAB21, RAB5A, RAB8B, RAB9A,
RAD50, RAD52, RALA, RALGAPA1, RAPGEF2, RASA1, RASAL2, RASGRP1, RASSF1, RBCK1, REST, RFK, RGS10, RIT1, RNF41, RNMT, RPS27, RPS6KA2, RRAGC, RRAS2, RSL1D1, RUNX1, RUNX2, SALL4, SAT1,
SAV1, SECISBP2, SERPINE1, SERPING1, SERTAD2, SETD2, SETDB2, SGPL1, SH2B3, SH3BP2, SH3GLB1, SH3RF1, SIAH1, SIAH2, SIRT5, SLC16A1, SLC1A5, SLC2A1, SLC38A1, SLC38A2, SLC5A5, SLC9A1, SMAD1, SMAD2, SMAD3,
SMURF1, SNAI2, SOCS2, SOCS6, SOS2, SPRED1, SPRY1, SPTBN1, SQSTM1, SRGN, SRPK2, SSPN, ST3GAL1, ST6GAL1, ST6GALNAC3, STAT4, STK38L, STK4, STOM, STX16, SYT1, TAB2, TAB3, TAF4B, TAF7,
TAF9, TANK, TCF7L2, TEK, TFPI, TGFB2, TK2, TMEM106A, TMEM216, TMOD1, TNFRSF10A, TNFRSF10B, TNFRSF10C, TNFRSF10D, TNFRSF1B, TNFRSF9, TNKS, TOB2, TPK1, TPM4, TRAF3IP2, TRAF6, TRIB3, TRIP4, TRPC1,
TSG101, TTBK2, TUBB2B, TUBE1, TXNIP, UBC, UBE2B, UBE2E1, UBE2H, UBQLN1, UGCG, ULK1, ULK2, UNC13A, UPP1, UVRAG, VAMP2, VAV1, VDR, VEGFA, WASF2, WDR44, WNT9A, WRN, XBP1,
XIAP, YES1, YPEL5, YWHAZ, ZBTB2, ZEB1, ZEB2, ZHX2, ZNF516
